DN3 neuron
Drosophila melanogaster, Alliance of Genome Resources curated wild-type expression

Adult DN period neuron with a cell body located in the rind around the lateral horn (Helfrich-Forster et al., 2007; Reinhard et al., 2022). There are more than 70 of these cells per hemisphere in both sexes and they are heterogeneous (Reinhard et al., 2024).

Identifier: FBbt:00003631
Synonyms: DN3
Parent terms: is a adult DN period neuron
Child terms with annotated genes: allatostatin C DN3 neuron (1); large DN3 neuron (1)

Genes expressed here (15):
- FMRFa (FMRFamide): (adult stage, in situ reporter) PMID:16856134
- Pdfr (Pigment-dispersing factor receptor): (adult stage, in situ reporter) PMID:19621061; (adult stage, in situ reporter) PMID:20394051; 2 more
- cry (cryptochrome): (adult stage, in situ reporter) PMID:21760878; (adult stage, in situ reporter) PMID:17099895; 4 more
- cu (curled): (adult stage, immunohistochemistry) PMID:19966839
- qsm (quasimodo): (adult stage, in situ reporter) PMID:21530261
- per (period): (adult stage, in situ reporter) PMID:16856134; (adult stage, in situ reporter) PMID:10842219; 5 more
- cyc (cycle): (adult stage, in situ reporter) PMID:26041931
- Clk (Clock): (pharate adult stage P9, in situ reporter) PMID:26041931; (pharate adult stage P15(i), in situ reporter) PMID:26041931; 15 more
- Gfrl (Glial cell line-derived neurotrophic family receptor-like): (adult stage, in situ reporter) PMID:31856635
- oc (ocelliless): (adult stage, immunohistochemistry) PMID:18241855
- cwo (clockwork orange): (adult stage, in situ reporter) PMID:18375860
- tim (timeless): (adult stage, in situ reporter) PMID:16856134; (adult stage, in situ reporter) PMID:35176227; 1 more
- TrpA1 (Transient receptor potential cation channel A1): (adult stage, in situ reporter) PMID:23595730; (adult stage, in situ reporter) PMID:24367706
- AstC (Allatostatin C): (adult stage, RNA in situ) PMID:30554904; (adult stage, immunohistochemistry) PMID:30554904
- Mef2 (Myocyte enhancer factor 2): (adult stage, immunohistochemistry) PMID:20427646

Further genes annotated to more specific terms (1):
VGlut
